# ewi2

Organism: Homo sapiens
Source: Harmonizome dataset GeneRIF Biological Term Annotations
Set type: biological term
Association: gene-biological term associations from literature-supported statements describing functions of genes
Measurement: association by literature curation

Genes (10):
ITGB4, ACTN1, ITGB1, CD81, ITGA3, ITGA6, PTGFRN, IGSF8, CD9, ITGA4
